ZSCAN30 (zinc finger and SCAN domain containing 30)
Homo sapiens, ChEA3 tissue library, breast

Content: genes co-expressed with the factor in samples of this tissue

Co-expressed genes (300):
HTN1, TMEM182, TMEM212, KPNA5, MIPOL1, FRK, ASB3, INTU, ODF2L, ADAM32, CFAP69, RPAP2, ZNF471, CCDC144A, WDPCP, FBXO15, ASTN2, SULT1B1, RP11-749H20.3, ATP10B, EFCAB6, FSIP2, FAM228B, ORC4, LCLAT1,
ATP9B, TMEM45A, AP002962.1, ANKRD36BP2, CCDC169, EPPIN, BLOC1S6, LDHAL6CP, TBC1D32, FAM241A, PCDHA4, RP11-536C10.3, CCDC30, STK33, NOPCHAP1, EFCAB3, RP11-153M7.3, GLIPR1L2, KIAA1328, USP33, PGM5P2, TOGARAM2, EYS, HTN3, GSG1,
ZNF519, TCAF2, CYP46A1, FCRL5, PARP15, MAB21L3, FGF13, ABCC9, SPINK9, CYB5R4, CCDC90B, CLN5, CCDC122, MYLK3, AL023806.1, CAPS2, SLFN12L, ERVW-1, KLRD1, XKR9, C4orf36, KCNV1, CDKL5, SLC38A6, SCART1,
XRCC2, LRTM3, TCTN1, MTRFR, ARHGAP15, ZNF670-ZNF695, RP11-484L7.2, ALPK1, IQCF3, AC073333.1, CYP3A5, TFPI, CCDC125, GADL1, SPTLC3, MORC4, EPB41L4A, ATXN3, UNC80, NEDD4, ADAMTSL3, UGGT2, ALG11, PLEKHA5, GNRHR2,
TPH2, OPHN1, GYG2P1, RP11-47I22.4, AKR1B15, RP11-526A4.1, WTIP, PGBD2, ZC3H11D, AC008072.1, APOL4, TIGD1, TEX35, TMC2, ANKRD20A19P, ZNF493, ACOT11, SHISA9, PPIP5K2, SHPRH, INO80C, SPP2, ZNF37A, DYNAP, ANKRD20A3P,
HERC2P8, CRYBB2P1, STK3, POLR1HASP, HERC2P5, ZNF280D, GRAMD4P3, HLA-DQA1, ACSM2A, IGFL4, ZNF445, TTC34, TBC1D8B, MOSPD2, C4BPB, COL28A1, B4GALNT2, TPRXL, HHLA1, CCDC144BP, ZNF562, SCD5, LINC00680, CYSLTR1, MCF2L2,
CIBAR2, CTD-2311M21.2, AF111168.1, DNAH6, REXO1L1P, CYB5R5, RP11-74M13.4, KLHL33, BCO2, CSPG4P12, HELB, GALR1, ARHGAP22, PACRGL, CDC27P1, CACNB4, RP11-455G16.1, AC009060.1, REL, DELEC1, ZNF37BP, AL136097.1, PCSK5, CCDC171, FOXD4L5,
UGT8, CECR7, ZNF480, L2HGDH, ABCA9, AC004813.1, AC007326.1, RP5-1000K24.2, RDH16, POU5F2, SLC9A4, CTCFL, WFDC11, SRD5A1, PUS7L, ZKSCAN3, CCT6B, ROCK1P1, POTEC, RASEF, AC109486.1, EFHC1, TEX9, FBXL2, AC008565.1,
UGT2A1, UTS2B, PPP5D1P, FTO, CDC27P3, ARL10, FAM169BP, RP11-574M7.1, CMSS1, ADCY2, KIR3DX1, LECT2, PATE4, SPATA6L, EFCAB12, ANKRD20A8P, LINC02898, CHP2, FPGT-TNNI3K, ACSM2B, OR7E94P, FGGY, FYB2, CT476828.20, PEAK1,
PXYLP1, AC017081.1, AC017081.3, NAV3, MGAT4C, HERC2P4, SZT2, HTRA4, ALG9, KCNH5, OLA1P3, RP11-169L17.3, SERTAD4BP, ZNF429, SFT2D2, TECRL, AL354822.1, CFAP92, CSTPP1, AC079753.4, HHLA2, DDHD1, FER, RPS4XP5, ZNF506,
AC009299.4, RP11-504P24.3, KATNAL2, AC008810.1, AL135745.1, RTKN2, NPAP1, C12orf76, AC000367.1, AL023875.1, CCDC148, DPY19L2P2, RP1-274L7.4, LRRK1, TRMT9B, ATP5F1AP10, FAM47E, ARHGAP28, MTO1, CASP10, ACBD7, DNAL1, SCRN3, RGR, ZNF383,
CFAP54, DNAJC10, MYOM3, ZNF780A, C1QTNF9, ZNF440, TPTEP1, CA5A, DNAH11, CDKL3, MTCO1P1, FAM106A, RP11-726G1.1, GOLGA2P5, SLC4A5, ADGRF5P1, RPS6KA5, SNX18P3, ZNF891, DZIP3, CFLAR, RP11-10O17.1, GSTO2, RP11-111M22.2, ASPA
